# ceramide transfer activity

Organism: Arabidopsis thaliana
Source: Gene Ontology annotations
Aspect: molecular function
Evidence codes: IBA biological aspect of ancestor

Removes a ceramide from a membrane or a monolayer lipid particle, transports it through the aqueous phase while protected in a hydrophobic pocket, and brings it to an acceptor membrane or lipid particle.

Genes annotated directly (2):
- AT5G05710 (Pleckstrin homology (PH) domain superfamily protein): enables, IBA
- PH1 (pleckstrin homologue 1): enables, IBA

Further genes annotated to more specific terms (5):
- ACD11 (Glycolipid transfer protein (GLTP) family protein)
- AT4G39670 (Glycolipid transfer protein (GLTP) family protein)
- GLTP1 (glycolipid transfer protein 1)
- GLTP2 (glycolipid transfer protein 2)
- GLTP3 (Glycolipid transfer protein (GLTP) family protein)

Identifier: GO:0120017
Synonyms: ceramide carrier activity
Parent terms: is a sphingolipid transfer activity
Child terms with annotated genes: ceramide 1-phosphate transfer activity (5)
